GO term: glucokinase activity
Species: Candidozyma auris
Database: Gene Ontology annotations
Description: Catalysis of the reaction: ATP + D-glucose = ADP + D-glucose-6-phosphate.
Identifier: GO:0004340
Parent terms: is a hexokinase activity
Aspect: molecular function
Evidence codes: IEA electronic annotation

Genes annotated directly (1):
- B9J08_002566: enables, IEA
